Gene list: SLM1
Organism: Saccharomyces cerevisiae
Source: YeastEnrichr library PPI Hubs BioGRID 2018
Set type: interaction partners of the named gene

Genes (56):
AVO2, HEK2, VTS1, RAD34, PDR12, BIT61, CLB2, MID2, SLM1, RCK2, HNM1, TOR2, DUR3, ATG17, FMP45, ISW1, LAS17, YPK1, PUF3, VAM6, RKM1, TPO2, ULP2, DMC1, YSP2,
IML3, RIO2, SHE2, CNA1, AIM4, MCK1, GIS2, SLM2, GPA2, TSC11, PRE9, RFS1, PRE6, DOT1, CBK1, DHH1, BIT2, PST2, MAM33, IFA38, SGV1, SFK1, URN1, BCK1, CCR4,
SAW1, MUP1, SPO12, CMP2, TUS1, GRX5
